# Precursor T-Cell Lymphoblastic Leukemia-Lymphoma

Organism: Homo sapiens
Source: miEAA, miRWalk Diseases mature

microRNAs (1):
- hsa-miR-222-3p
